# regulation of protein catabolic process

Organism: Candidozyma auris
Source: Gene Ontology annotations
Aspect: biological process
Evidence codes: IDA direct assay; IEA electronic annotation

Any process that modulates the frequency, rate or extent of the chemical reactions and pathways resulting in the breakdown of a protein by the destruction of the native, active configuration, with or without the hydrolysis of peptide bonds.

Genes annotated directly (2):
- UBR2: acts upstream of or within, IDA PMID:38014938
- MUB1: acts upstream of or within, IDA PMID:38014938

Genes annotated directly: acts upstream of or within, IEA (4):
B9J08_000323, B9J08_001783, B9J08_003669, CJI97_003744

Further genes annotated to more specific terms (6):
B9J08_001138, B9J08_002341, B9J08_002497, B9J08_003216, B9J08_003535, B9J08_004162

Identifier: GO:0042176
Synonyms: regulation of cellular protein breakdown; regulation of cellular protein catabolic process; regulation of cellular protein catabolism; regulation of cellular protein degradation; regulation of protein breakdown; regulation of protein catabolism
Parent terms: is a regulation of catabolic process; is a regulation of protein metabolic process
Regulates: regulates protein catabolic process
Child terms with annotated genes: negative regulation of protein catabolic process (2); positive regulation of protein catabolic process (5); regulation of proteasomal protein catabolic process (5); regulation of protein catabolic process in the vacuole (1); regulation of ubiquitin-dependent protein catabolic process (5)
